# transferrin transport

Organism: Homo sapiens
Source: Harmonizome dataset GO Biological Process Annotations 2015
Set type: biological process

The directed movement of transferrin into, out of or within a cell, or between cells, by means of some agent such as a transporter or pore. (Gene Ontology, GO_0033572)

Genes (34):
ATP6V0B TFRC ATP6V1D TF ATP6V0E1 SNX3 ATP6V1E2 ATP6V1C2 ATP6V1B1 MCOLN1 ATP6V1B2 ATP6V0A2 ATP6V1A CLTC ATP6V0D2 ATP6V0A4 ATP6AP1 ATP6V1G1 DNM2 ATP6V0C STEAP3 ATP6V0D1 ATP6V1G2 ATP6V1C1 LMTK2
ATP6V1F TCIRG1 ATP6V0A1 ATP6V1E1 RAB11B ATP6V1H REP15 ATP6V1G3 ATP6V0E2

Link: http://amigo.geneontology.org/amigo/term/GO:0033572
